microRNA set: WP1604 Codeine and morphine metabolism
Species: Homo sapiens
Database: miEAA, miRWalk Pathways mature

microRNAs (8):
hsa-miR-124-3p hsa-miR-192-5p hsa-miR-197-3p hsa-miR-26b-5p hsa-miR-27b-3p hsa-miR-296-5p hsa-miR-335-5p hsa-miR-451a
